GO term: regulation of lipid kinase activity
Species: Rattus norvegicus
Database: Gene Ontology annotations
Description: Any process that modulates the frequency, rate or extent of lipid kinase activity, the catalysis of the transfer of a phosphate group, usually from ATP, to a simple or complex lipid.
Identifier: GO:0043550
Parent terms: is a regulation of kinase activity
Aspect: biological process
Evidence codes: ISS sequence or structural similarity

Genes annotated directly (1):
- Rb1 (RB transcriptional corepressor 1): involved in, ISS
